# cataract 34 multiple types

Organism: Homo sapiens
Source: Rat Genome Database disease ontology annotations
Evidence codes: EXP inferred from experiment; IAGP association of genotype and phenotype

A cataract that has material basis in variation in the region 1p34.3-p32.2.

Genes annotated directly (1):
- FOXE3 (forkhead box E3): EXP from CTD; IAGP from OMIM

Identifier: DOID:0110230
Synonyms: autosomal recessive congenital cataract 3; cataract 34 multiple types with or without microcornea; CATC3; CTRCT34
Parent terms: is a cataract
